rofecoxib
Homo sapiens, DSigDB

Evidence: ChEMBL activity

Targets (1):
- ALDH1A1 (aldehyde dehydrogenase 1 family member A1): Potency 2818.4 nM
